Organism: Homo sapiens
Source: Harmonizome
curated annotations of genes with biological processes

## nuclear migration along microfilament
The directed movement of the nucleus along microfilaments within the cell, mediated by motor proteins. (Gene Ontology, GO_0031022)
Genes: SUN2, SYNE2

## regulation of amine metabolic process
Any process that modulates the frequency, rate or extent of the chemical reactions and pathways by which individual cells transform amines. (Gene Ontology, GO_0033238)
Genes: INS

## endodermal cell fate specification
The cell fate determination process that results in a cell becoming capable of differentiating autonomously into an endoderm cell in an environment that is neutral with respect to the developmental pathway; upon specification, the cell fate can be reversed. (Gene Ontology, GO_0001714)
Genes: EOMES, NANOG, POU5F1, SOX17, SOX2

## tetrahydrobiopterin metabolic process
The chemical reactions and pathways involving tetrahydrobiopterin, the reduced form of biopterin (2-amino-4-hydroxy-6-(1,2-dihydroxypropyl)-pteridine). It functions as a hydroxylation coenzyme, e.g. in the conversion of phenylalanine to tyrosine. (Gene Ontology, GO_0046146)
Genes: DHFR, GCH1, PRKG2, QDPR, SPR

## heme B metabolic process
Genes: ABCB6

## B-1 B cell lineage commitment
Genes: SLAMF8

## argininosuccinate metabolic process
The chemical reactions and pathways involving argininosuccinate, 2-(N(omega)-arginino)succinate, an intermediate in the ornithine-urea cycle, where it is synthesized from citrulline and aspartate. (Gene Ontology, GO_0000053)
Genes: ASS1

## regulation of catecholamine metabolic process
Any process that modulates the frequency, rate or extent of the chemical reactions and pathways involving catecholamines. (Gene Ontology, GO_0042069)
Genes: CHRNB2, DRD4, HTR1A, PRKN

## sphingoid catabolic process
The chemical reactions and pathways resulting in the breakdown of sphingoids, any of a class of compounds comprising sphinganine and its homologues and stereoisomers, and derivatives of these compounds. (Gene Ontology, GO_0046521)
Genes: SPHK1

## renal interstitial fibroblast development
The process whose specific outcome is the progression of a renal interstitial fibroblast over time, from its formation to the mature structure. (Gene Ontology, GO_0072141)
Genes: OXSR1

## Golgi vesicle fusion to target membrane
The joining of the lipid bilayer membrane around a Golgi transport vesicle to the target lipid bilayer membrane. (Gene Ontology, GO_0048210)
Genes: NKD2, RAB12, RAB13, RAB8A, RAB8B

## positive regulation of mitochondrial depolarization
Any process that activates, maintains or increases the frequency, rate or extent of the change in the membrane potential of the mitochondria from negative to positive. (Gene Ontology, GO_0051901)
Genes: DCN, KDR, MLLT11, MYOC, RACK1

## T-helper 1 cell activation
Genes: HMGB1

## corticotropin secretion
The regulated release of corticotropin by a cell. Corticotropin hormone is a polypeptide hormone synthesized and secreted from corticotropes in the anterior lobe of the pituitary gland in response to corticotropin-releasing hormone (CRH) released by the hypothalamus. (Gene Ontology, GO_0051458)
Genes: CRHR1

## positive regulation of glutathione peroxidase activity
Any process that activates or increases the frequency, rate or extent of glutathione peroxidase activity. (Gene Ontology, GO_1903284)
Genes: SNCA

## dihydrobiopterin metabolic process
The chemical reactions and pathways involving a dihydrobiopterin, a reduced pteridine derivative related to folic acid; it acts as an electron carrier in tyrosine biosynthesis and its quinoid form is produced by oxidation of tetrahydrobiopterin in several biological hydroxylation reactions. (Gene Ontology, GO_0051066)
Genes: QDPR

## detection of cell density
The series of events in which information about the density of cells in a population is received and converted into a molecular signal. (Gene Ontology, GO_0060245)
Genes: PTPRJ, SMO, YAP1

## substance P catabolic process
The chemical reactions and pathways resulting in the breakdown of the neuropeptide substance P. (Gene Ontology, GO_0010814)
Genes: ACE, ECE1, MME

## glyceraldehyde-3-phosphate metabolic process
The chemical reactions and pathways involving glyceraldehyde-3-phosphate, an important intermediate in glycolysis. (Gene Ontology, GO_0019682)
Genes: DDR2, GLYCTK, TPI1

## somatic muscle development
The process whose specific outcome is the progression of the somatic muscle over time, from its formation to the mature structure. Somatic muscles are striated muscle structures that connect to the exoskeleton or cuticle. (Gene Ontology, GO_0007525)
Genes: NEB, NKD1

## cardiac cell fate commitment
The commitment of cells to specific cardiac cell fates and their capacity to differentiate into cardiac cells. Cardiac cells are cells that comprise the organ which pumps blood through the circulatory system. (Gene Ontology, GO_0060911)
Genes: ACVR1, ISL1, MESP1, SOX17, WT1

## glycosyl compound catabolic process
The chemical reactions and pathways resulting in the breakdown of glycosyl compound. (Gene Ontology, GO_1901658)
Genes: FUCA1, FUCA2, GBA2, GBA3, GLA, NAGA

## cellular response to folic acid
Genes: FOLR1

## regulation of myeloid dendritic cell activation
Any process that modulates the frequency or rate of myeloid dendritic cell activation. (Gene Ontology, GO_0030885)
Genes: CD2, CLEC4D, HAVCR2

## positive regulation of peptidyl-serine dephosphorylation
Any process that activates or increases the frequency, rate or extent of peptidyl-serine dephosphorylation. (Gene Ontology, GO_1902310)
Genes: PPP1R15A

## regulation of endocrine process
Any process that modulates the frequency, rate or extent of an endocrine process, a process involving the secretion of or response to endocrine hormones. An endocrine hormone is a hormone released into the circulatory system. (Gene Ontology, GO_0044060)
Genes: CRHBP

## nuclear polyadenylation-dependent CUT catabolic process
Genes: EXOSC10, ZCCHC7

## ductus arteriosus closure
The morphogenesis process in which the ductus arteriosus changes to no longer permit blood flow after birth. The ductus arteriosus is the shunt between the aorta and the pulmonary artery which allows blood to bypass the fetus' lungs. (Gene Ontology, GO_0097070)
Genes: FOXF1, HPGD, STRA6, TFAP2B

## embryonic brain development
Genes: CDC40, MFSD2A, PPIL1, RNF112, RPL10, TBC1D23

## regulation of glutamate secretion
Any process that modulates the frequency, rate or extent of the controlled release of glutamate. (Gene Ontology, GO_0014048)
Genes: GRM7, HRH3, SLC38A2, TRH


Collection: GO Biological Process Annotations 2023
